positive regulation of triglyceride lipase activity
Homo sapiens, Harmonizome dataset GO Biological Process Annotations 2023

Any process that increases the activity of triglyceride lipase. (Gene Ontology, GO_0061365)

Link: http://amigo.geneontology.org/amigo/term/GO_0061365
Set type: biological process
Association: gene-biological process associations from curated gene annotations
Measurement: association by literature curation

Genes (8):
- NR1H3 (nuclear receptor subfamily 1 group H member 3)
- APOC2 (apolipoprotein C2)
- NR1H2 (nuclear receptor subfamily 1 group H member 2)
- PNLIP (pancreatic lipase)
- GPIHBP1 (glycosylphosphatidylinositol anchored high density lipoprotein binding protein 1)
- APOA5 (apolipoprotein A5)
- APOH (apolipoprotein H)
- APOA4 (apolipoprotein A4)
